Organism: Homo sapiens
Source: HGNC gene groups

Members (10):
- ADCY5 (adenylate cyclase 5)
- ADCY9 (adenylate cyclase 9)
- ADCY1 (adenylate cyclase 1)
- ADCY10 (adenylate cyclase 10)
- ADCY4 (adenylate cyclase 4)
- ADCY7 (adenylate cyclase 7)
- ADCY8 (adenylate cyclase 8)
- ADCY2 (adenylate cyclase 2)
- ADCY3 (adenylate cyclase 3)
- ADCY6 (adenylate cyclase 6)

Gene group: Adenylate cyclases (ADCY)
The adenylate cyclases break ATP down into 3',5'-cyclic AMP and diphosphate.
Identifier: HGNC group 53
